C1orf43
Homo sapiens, miEAA, NPInter mature

microRNAs (76):
- hsa-miR-32-3p
- hsa-miR-362-5p
- hsa-miR-543
- hsa-miR-7153-5p
- hsa-miR-23a-3p
- hsa-miR-1825
- hsa-miR-1226-3p
- hsa-miR-330-3p
- hsa-miR-204-5p
- hsa-miR-6893-3p
- hsa-miR-376a-3p
- hsa-miR-320d
- hsa-miR-320c
- hsa-miR-15b-5p
- hsa-miR-4272
- hsa-miR-769-3p
- hsa-miR-503-3p
- hsa-miR-764
- hsa-miR-148a-3p
- hsa-miR-181d-5p
- hsa-miR-340-3p
- hsa-miR-33a-3p
- hsa-miR-1260a
- hsa-miR-195-3p
- hsa-miR-500b-5p
- hsa-miR-5590-3p
- hsa-miR-632
- hsa-miR-18b-3p
- hsa-miR-214-5p
- hsa-miR-4288
- hsa-miR-590-3p
- hsa-miR-370-3p
- hsa-miR-376b-3p
- hsa-miR-199b-5p
- hsa-miR-138-2-3p
- hsa-miR-218-1-3p
- hsa-miR-181a-3p
- hsa-miR-23c
- hsa-miR-324-3p
- hsa-miR-4500
- hsa-miR-4429
- hsa-miR-1237-3p
- hsa-miR-152-3p
- hsa-miR-4262
- hsa-miR-320b
- hsa-miR-1260b
- hsa-miR-431-5p
- hsa-miR-623
- hsa-miR-106b-3p
- hsa-miR-103b
- hsa-miR-532-3p
- hsa-miR-3074-3p
- hsa-miR-424-5p
- hsa-miR-367-3p
- hsa-miR-31-5p
- hsa-miR-138-1-3p
- hsa-miR-181a-2-3p
- hsa-miR-618
- hsa-miR-1910-5p
- hsa-miR-126-3p
- hsa-miR-181c-3p
- hsa-miR-497-3p
- hsa-miR-16-1-3p
- hsa-miR-130a-3p
- hsa-miR-211-5p
- hsa-miR-4286
- hsa-miR-181b-5p
- hsa-miR-23b-3p
- hsa-miR-656-3p
- hsa-miR-148b-3p
- hsa-miR-1911-3p
- hsa-miR-202-3p
- hsa-miR-33b-3p
- hsa-miR-142-3p
- hsa-miR-4458
- hsa-miR-221-3p
